# H3K27ac placenta mm9

Organism: Mus musculus
Source: Enrichr library ENCODE Histone Modifications 2015
Set type: genes marked by a histone modification in a cell type, from ChIP-seq
Resource: http://genome.ucsc.edu/ENCODE/downloads.html

Genes (2000):
Prpf40a, Amer1, Blzf1, Uba6, Cwf19l1, Optn, Fkbpl, Zfp266, Sox13, Gk5, Zfyve19, Clcn6, Mapk6, Lemd2, Alg12, Itm2b, Tgfbrap1, Gen1, Cdc73, Zfhx3, 2310030G06Rik, Snrnp48, Strn, Cdc5l, Unk,
Tab1, Zfp961, C530005A16Rik, Snrpb, Cmtm5, Zfp229, Ppp3cc, Zfp563, Pik3c3, 1110065P20Rik, Scaf8, Synpo2l, Btbd9, Vrk2, 4930455D15Rik, Tm9sf4, Ccdc191, ABP1, Clasrp, Rsad1, Mepce, BC005561, Ap1g2, Pura, Ubiad1,
Mpzl3, Mrpl27, Tap1, Utp6, Stard3nl, C87436, Sart3, Rps14, Mirlet7i, Med14, Tmem59, Swap70, Aldh3a2, Zfp426, Yrdc, Magoh, Mrpl54, Bag6, Snx33, Hint3, Armc12, Slc52a3, Tmed5, 2610306M01Rik, Zbtb21,
Rbsn, Myo1e, Nmi, Ndufb7, Nsun3, AU041133, Aar2, Uros, Btd, Parp1, Ypel5, Sys1, Hnrnpd, Dnajb6, 4921531C22Rik, Gm8883, Lrrtm2, Mettl3, G3bp2, Edf1, Trappc13, Fbxl15, Clic1, Rpusd1, Ndufa11, Clpx,
Copg1, Mir141, Psmd12, A430033K04Rik, Rheb, Stx5a, 4930486L24Rik, Slc35e2, Steep1, Nufip1, Cebpd, Spin4, Ifnar1, Zc3hc1, Pecam1, Zeb2os, Ccdc97, B3gnt7, Supt7l, Sec61g, Zc3h12c, Nbr1, Dedd, Rhoj, Ntaq1,
Kpna4, Flcn, Slc39a6, Bkgd, Atp5f1b, Inppl1, Fhl4, Serbp1, Gm16998, Gm16894, Armc1, Fasn, Dctn1, Rprd2, Oas1c, Smpd2, Ap4e1, Zfp729a, Vcf2, Sephs2, Atg4a, Tesk1, Lepr, Stau1, Pih1d1,
Cops3, Ptpra, Arpc4, Mob1a, Zcchc2, Zfp322a, 3830408C21Rik, Ptpmt1, Exoc1, Pomt2, Bzw2, Tyw2, Zbtb33, Fsaf1, Dgcr8, Commd3, Mrpl10, Gbp3, Lars1, Snora78, Senp5, Yif1a, Abcd3, Gm4285, Slc30a5,
Rbck1, Ufm1, Xylb, Sfpq, Magohb, Cep85l, Pick1, Sem1, Polr3d, Zfp551, Cpsf2, Cenpk, Il2rg, Dstn, Snord85, Tcf12, Timm29, Sae1, Tmem70, Atg2b, Lgalsl, Kpna1, Tacc3, Zdhhc1, Rassf6,
Cyp2d22, Stt3a, Ormdl2, Zfp389, 2500004C02Rik, Zfp383, Mtcp1, Degs1, Hectd3, Nemf, Cog1, Phlpp1, 1700003G18Rik, Smu1, Cdkn1b, Pcgf1, Lars2, Snap47, Rad9b, Zfp414, Raver1, Ct55, Terf1, 5730408K05Rik, Trit1,
H2bc12, Zfp410, Phf8, Usp21, Actr1b, Atosb, Synb, Atf6, Nup50, Ube2r2, Hcst, 3110001I22RIK, Phf14, Rfc3, Gnpda2, Sema6d, Tep1, Gprin3, Snrnp35, Dele1, Lgmn, Fcf1, Nup98, Morc4, Zc3h11a,
Fastkd2, Cox17, Stamos, Rpl7a, Rexo4, Sdr39u1, Pals1, Snx2, Dpp8, Leng1, Arpc3, Mir194-1, Srgap1, Zfp952, Edc4, Mettl4, Nprl3, Abt1, Nudt16, Magi3, H2az2, Aldh16a1, Toe1, Ybey, Akt1s1,
Ganab, Eef1d, Cdyl, Gins1, Dlg1, Serpinb9g, Sppl2a, Ier3ip1, Kat6a, Tpr, AU019823, Adat2, Gm9920, Zfp85, Gne, Bbs2, Riok1, Ankle2, Hsd17b10, Mras, Tonsl, Mapk1ip1l, Mrpl48, Sepsecs, Pakap,
Nat8f1, Mrpl2, Cbx1, Ppcs, Slc35f2, Nfrkb, Sec24c, H2bc21, Jmjd4, Fcho2, Med17, Cav2, Snrnp70, Ngrn, Spart, Ndufb2, Rbm12, Mrpl32, Hmox2, Acta2, Atf7, Sar1b, Ift52, Zfp958, Chd2,
Parp11, Ift70a1, Wdr41, Pon3, Creg1, 1110006O24Rik, Sucla2, Btbd3, Kpnb1, Mbtps1, Mrpl19, Mrtfb, Mboat7, Supt16, Ilf2, 1810021B22Rik, Tubd1, Pgap3, Mre11a, Fra10ac1, Tcf25, Arf4, Casp6, Ppp2r1b, Sigirr,
Med16, Trim27, 4930555B11Rik, Med18, Nck1, Mrpl42, Nmt2, Rp9, Pgls, Tent4a, Polk, Sec11a, Rabif, Top3a, Mir503, Poldip2, Gtf3c1, Cdk5rap1, Kbtbd7, Susd1, Exoc4, H2bc6, B230217C12Rik, Tbl3, P2ry2, Pank4,
Rttn, Rbm22, Pafah1b1, Paf1, Meaf6, Zfp78, AA987161, Drc3, Tob1, R3hdm1, Ubxn2a, Pex26, Cisd2, Snord55, Smug1, Rpl18a, Zswim9, Polr3gl, Akirin2, Calm1, Zfp933, Haus1, Ufsp1, Nhsl1, Rab4b,
2310011J03Rik, H2bc9, 9430038I01Rik, Ube2n, Cert1, Mpp7, Sirpa, Ccdc28a, Ap2s1, Ercc6l2, Cyp4f13, Ndufs1, Tmem14a, Mrpl33, Smc6, Ash2l, Eed, Zcchc9, Stt3b, Slc41a3, Fbxl4, Fv1, Rxylt1, Twf1, Zfp712,
Ubqln2, Rpf2, Ncbp3, Rmi1, Cog3, Rnasel, Dnajc17, Itfg1, Map3k2, Cox11, Uchl3, Pole4, Taf15, Bysl, Fmr1nb, 5430405H02Rik, Mib2, Prpf3, Cep70, Parp2, Brd9, Hps3, Exoc2, Snip1, Mettl6,
Lyl1, Ddx21, Zfp764l1, Caprin1, Rbbp8nl, Pex11g, Stk31, Ift70b, Ripor3, Ormdl1, 9230116N13Rik, Gpatch4, Setmar, Odf2l, Gstt3, Riox2, Pgbd1, Helb, Utp20, Dusp4, Abhd16a, Pdha1, Rpl35a, A930007I19Rik, Cggbp1,
Coq5, 4930433B08Rik, Ppp1r12a, Ints9, Stat2, Rab11fip2, Copg2, Sipa1l1, Manea, Gm19710, Chsy1, Relch, Nol8, Riok3, Psma4, Uba2, Shoc2, Sugp2, Pspc1, Gmppb, Phospho2, 1700065J11Rik, Cdan1, Dnajc14, Srprb,
Myg1, Pih1d2, Akr1b8, Slc25a17, Ror1, Eftud2, Cfap36, Mon1b, Clasp1, Zfyve1, Pramel12, Dnajb14, Hadha, Ptges3l, Vti1a, Il4ra, Bola2, Pacrgl, Mmp1a, Fnbp1l, Nol12, P3h2, Cxcr1, Gtf2f2, Rdh13,
Fabp4, BC030307, Mpdz, Senp3, Trip4, Rtel1, Crat, Ap3m1, Spata25, Gdi1, Gm5113, 2310015A10Rik, Ntmt1, Txn2, Hcfc1r1, Cxxc5, Plin2, Pccb, Slc35e4, Ss18, Wdr83, Psmd1, Zfp975, Frs2, Stard6,
Pyroxd2, Sdf2, Hdac8, Uqcrfs1, Sgf29, Snrpa1, Brf1, Gbp5, C920006O11Rik, Hilpda, Pgrmc1, Ndst2, Bckdha, Gm14858, Ankrd50, Sprtn, Scaf4, Abcb7, Rfxap, Chrac1, Cemip2, Glcci1, Tlk1, Ensa, Atp5mk,
Gtf2f1, Aplp2, Fam216a, Tspan31, Rps17, Slc49a4, Mff, Prkar1a, Trmt10c, Zfpl1, C9orf72, Rsl1, Clp1, Mrpl9, Acbd3, Dera, Med11, AA414768, Gnai3, Rbm8a, Mir1893, Golga3, Antxr2, Ythdc2, Ctbs,
Myo1g, Ddx11, Rchy1, Eif4enif1, Cul2, Ajuba, Gli3, Casp12, Pgghg, Xpo1, Mfge8, Piga, Rbm14, Etaa1, Whr1, Anapc10, Idh3a, Supt20, Mageb3, Fen1, Tbcb, Hcls1, Zfp956, Ucp3, Hsd17b11,
Srrm2, Amacr, 2310057M21Rik, Dhx34, Irak2, Xrcc5, Clpb, Lipe, Ms4a10, Tmem9b, A930001C03Rik, Mettl27, Tram2, Eif2b1, Tbc1d8b, Ice2, Btbd2, Trp53bp2, Zfp619, Epg5, Fkbp3, Sgsm3, Ccdc117, Nup205, 1300002E11Rik,
Clec2d, Cct2, Medag, Fam187b, Mrpl43, Phf1, Atad1, Dglucy, Naca, Zmynd12, Pcsk7, DUSP13, Zfp748, Pgap2, Fance, Snapc5, Fntb, Atp6v0a4, Katnbl1, Ubn2, Pdik1l, Capn7, Gabarap, Vrk3, 1600002D24Rik,
Mrpl47, Dhdds, Zfp68, Rab10os, Borcs7, Bsdc1, Stk35os1, Prr14l, Ppp2r3a, Dot1l, Mbd1, Pcm1, Vps25, Gkn1, Zfp983, Cipc, Sdhc, Clcn4, Trim71, Zcchc17, Fan1, Aars1, B930059L03Rik, Mrpl16, Mir3081, Ggn,
Wdr4, LOC100503496, Bcl2l12, Cnot9, Zmym4, Aacs, Rab1b, Psma7, Prr11, Rsu1, Shroom2, Zfp607b, Parp14, 4921536K21Rik, Ndfip1, Cnpy4, Gm16845, Arl6ip4, Rnh1, Arl6, Bub3, Spcs1, Atp2c1, Nme6, Rbm48,
Ly96, Tfdp1, Slc41a2, Bpgm, Pcmtd2, Dctn5, Sgsh, Gm10785, Supt4a, Gm5129, Rufy1, Rps23, Mtrf1, Tfcp2, Fmr1os, Ap1m1, Arhgap35, Msmo1, Cyb561d1, Dnajc1, 1810044D09Rik, Rpl28, Zbtb9, H2bc8, Tnfrsf11b,
5730460C07Rik, Zfp871, Aldh4a1, Ap1s3, Zmym1, Gucy1b1, Zfp668, Crcp, Armc6, Slc4a1ap, Upf3a, Zfp511, Tzmp1, Tmem139, Gemin7, Tex30, Mapk1ip1, Rps27a, 1810030O07Rik, Mtrex, Rpl36al, Rpl36a, Pdss1, Cactin, Soat2, Acat2, Mcrs1,
Slc68a2, Pnpt1, Sgms1os1, Tbc1d25, Vta1, Parp16, Nfkbib, Papolg, Pigyl, Rrp36, Adh5, Taf8, Tubgcp3, Msrb1, Dusp3, Vars1, Pdzd11, Prpf38a, Adissp, Rhobtb2, Ocel1, Otub1, Mzt2, 2410006H16Rik, Spink10,
Lum, Cyb5d2, Cage1, Dhfr, Orc6, Dctn4, Prkcsh, Trio, Slc7a8, Zfp90, Dync1li1, Rbm4, Slc33a2, Dnaaf10, Spdl1, Rpl22l1, Atp13a1, Usp15, Mppe1, Cahm, Tmem42, Ddx31, Stn1, Sh3bgrl2, Slc25a46,
Mrps5, 1700056E22Rik, Sumf2, Wdfy3, Cyp20a1, Rce1, Bccip, Smurf2, Gnpat, Grsf1, Smim7, Prim2, Mrpl3, Rilpl2, Mocos, Phf7, Tfpt, Dclre1a, Anapc13, Urgcp, Snx17, Smcr8, Ncapd3, Cc2d1a, Dus3l,
Alpk1, Gm9054, Cdca4, Kdf1, Prorsd1, Glb1, Cfap119, Brd8dc, Camsap2, Hycc1, Invs, Rpl32, Commd2, Thtpa, 4930525G20Rik, Polr3c, Brpf1, Dvl2, Selenop, Mib1, Whamm, Atp10d, Zkscan6, Nkiras2, 2900060B14Rik,
Eif5a, H2ax, Rsph3b, Zfp446, Sdhaf4, Nudcd3, Capns1, Rbbp9, Vwa8, Zdhhc5, Rccd1, Rnf141, Ankrd39, Ccdc174, Lsm12, Tmem260, Ctbp1, Tmx1, Aco1, Mtbp, Tbce, Ttc1, Pde12, Polr2d, Tcp1,
Casp3, Ino80c, Gtpbp3, Ahdc1, Rad52, Hnrnph3, Ccdc167, Psmb1, Tmem204, Emc3, Rnf19a, Mitf, Dpm1, Nop58, Cmklr2, Usp1, Fkbp14, Eri3, Tlr4, Plaa, Slc18a1, Bloc1s1, Nr1h2, Ndufs4, Rab2a,
Arid4b, Trim23, Ascc1, 4933408J17Rik, Asb1, Cmss1, Arid3a, Gm2518, Pfdn5, Nudt8, Rtp1, Nagk, Uchl5, Polr3a, Dhx33, Recql5, H2ac6, Mettl16, Rpusd3, Scnm1, Sdha, 2310005A03Rik, Ndufb10, Lrig2, Cfdp1,
Exosc10, Mospd3, Aatf, Taf5l, Ctu1, Dph6, Rigi, Slc25a3, Smkr1-ps, 1700018L02Rik, Klhl13, 2310061I04Rik, Snrpe, Gm20257, Apc, Ralgapb, Fbxl12os, Rsl1d1, Dennd4a, Exo1, Polr2i, Irf2bp1, 2610008E11Rik, Dym, Gba1,
Hmox1, Fggy, Polr3b, Nudcd1, Frg1, Tuba1a, Atg101, Rslcan18, Nfkb1, Tgm2, Snord104, Hnrnpk, Ndufs8, Rad18, Phlpp2, Cwc27, Myo19, Vps36, Dnaaf9, Sec13, Zfp938, Myl6b, Stambpl1, Wdr12, Mtmr9,
Vezt, Zc3h6, Aars2, Snhg12, Zwilch, Dus2, Fam174c, Zbtb22, Gpx8, Tom1l2, Thoc6, Pyroxd1, Rint1, Rab18, Coq7, Cox6b1, Abhd17c, Zc3h15, Ddx1, Coa6, Ing3, Ctsm, Fam161b, Tapt1, Maml1,
Rexo1, Psmd10, Mrm1, Tmbim4, Zdhhc16, BC031361, H2ac25, Dhcr7, H2ac4, Orc5, Cyb5b, Napepld, Tnrc6a, Galk2, Zscan26, Ubap2, BC090627, Chkb, Pts, Dna2, Hk1os, Slc38a6, Pigq, Stk11ip, Sbno2,
Ccdc68, Zfp133-ps, Pip5k1c, Hdac10, Cebpzos, Eaf2, Nudt14, Spata17, Ldlrad3, Tmc4, 1700017J07Rik, Lrrc27, Ssr3, Pafah1b2, Pdzrn3, Ube2f, Ddx23, Polr2e, C2cd5, Mir721, Mcm3ap, 3110045C21Rik, Abca9, Dnttip2, Polr3f,
Nfxl1, Mir5136, Cse1l, Aptx, Ift20, Rps6kb2, Slc19a3, Ip6k1, Snord17, Acot2, Oat, Mrpl18, A330041J22Rik, Utp3, Ppwd1, Ccdc28b, Ndufa2, Trp53inp2, Pmm1, Mtr, Zcchc13, Cstf2, Eef1b2, Hmgxb3, Nudt5,
Tmbim1, Zc3hav1, Rps23rg1, Drg2, 4632427E13Rik, BC017643, Mlh3, Dync1li2, Dusp22, Nup62, Dnaaf19, Ctdsp2, Ahcyl1, Eid1, Hus1, Armh3, Ess2, Brca2, Spata4, Pfdn1, Atg10, Skap2, Gm14379, Ten1, Stoml2,
Gcsh, Tmem64, BC056474, Idua, Dhx38, Tiam1, Socs4, BC020402, Ing1, Commd6, Zbtb3, Sugp1, Clk4, Snhg5, Mmgt1, Mtmr12, LTO1, Cep162, R3hcc1l, Pcmt1, Kidins220, Afap1l1, Pnpo, Pigo, AW046200,
Rps27, Thoc2, Psmg4, 1600023N17Rik, Nek8, 1700088E04Rik, Mrpl58, Atp6v1e1, Specc1l, Adgrg6, Siah2, Slco4a1, Mphosph9, Oxa1l, Gng11, Lsg1, Sdf4, Actr5, Fdft1, Slc25a38, Dennd10, Zfp873, Tmub2, Cdk20, Pdgfrb,
Selenow, Coa7, Khsrp, Gtf2h2, Sf3b6, Tent4b, Tirap, Abcc6, Vps37c, Trappc11, G6pdx, E130317F20Rik, Rbm5, Mrpl50, Acox1, Tmem209, Psmg3, Crb3, Polr1h, Ttf1, Tpd52l2, Rab31, Mab21l3, Zup1, Glis1,
Fbp2, Eif3k, Zmpste24, Ubxn8, Ppp4c, 2210016L21Rik, Sars2, Pxmp4, AY074887, Setd2, Smc3, Micu1, Rilp, Ecm1, Rbm3os, Mnmip1, Rnf111, Neil2, Gbf1, Tmem50a, Acox3, Mvb12a, Eps8l1, Sike1, AA543186,
AW209491, Rasip1, Apip, Prr12, Armc10, Cyp51, Nrde2, Nubp1, Apob, Dcps, Zranb2, B130034C11Rik, Coa3, Nat10, Wnk1, Psma5, Atp5mc2, Hivep1, Ulk2, Gtse1, Slc35b3, Snord49b, B4galt1, Avpi1, Ubxn6,
Agbl3, Tspan14, Ankrd54, 4932441J04Rik, Phkb, Fam227a, Stk38, Cebpz, Tceanc2, 1810006J02Rik, Nop53, Bmi1, Nr1h3, Zfp26, Med28, Qpctl, Smdt1, Wrap73, Farsb, Arhgap18, Actr6, D17H6S53E, Gbp2, Ndc1, Irf2bpl,
Alg14, Gabarapl1, Fbxo8, Mir5132, A630066F11Rik, Thap7, Dpp3, Olfml1, Prkn, Dhx30, Rmnd5b, Stkld1, Echdc1, Ammecr1, Mirt2, Xpa, Ywhaq, Pacs2, Zbed5-ps, Slc39a8, Ttc8, Snx21, Ube2d3, Lnx1, Rab23,
Nit1, Rnf138, Hnrnpab, 6430562O15Rik, Pex7, Ppp2r1a, Snora26, Htt, Tomm34, Tprkb, 1110059G10Rik, C330013E15Rik, Rer1, Fbxo7, Dusp10, Ceacam11, Dhodh, Endod1, Mettl15, Zfp945, Hccs, Trim41, Cpped1, Map3k7, Ptpn21,
Psmc5, Clhc1, AA388235, Psmd6, Ncbp1, Eloc, Grb2, Saal1, Napg, Rps6ka6, Zbtb45, Senp7, Pnrc2, Pim3, Htr2b, Stpg2, Irag1, Sigmar1, Cenpo, Zfp866, 2010109A12Rik, Noazfp, Lin52, Gramd2b, Ube2d-ps,
Nelfa, Myo5a, Zfp473, Primpol, Inafm1, Ndufa7, Ska2, Mblac1, Krcc1, Bcar3, Letm1, Plekho2, Eif3f, Mfn2, Mir30a, Atg4c, Eif4h, Stat5b, 4930429F24Rik, Dctpp1, Ufd1, Pqbp1, Il6ra, Dhx15, Tpgs2,
Phc1, Ywhab, Fkbp10, Gstp1, Sbno1, Gsr, Slc36a1os, Erap1, Pop7, Abhd2, Agpat5, C030037D09Rik, Fbxw11, Frat2, Alkbh1, Smim15, Taf6, Timm10b, Ints12, Glg1, Gm15545, Lrrc32, Zfp953, Rabepk, Adi1,
Rsbn1, Gpr107, Prcc, Vps16, BC053749, Pak1ip1, Kmt2c, Vti1b, BC037704, Zfp54, Rpf1, Nipal3, Filip1, Trmt10a, Leng8, Phtf1, Ankrd11, Stau2, Pttg1ip, Taf4, Sat2, Vcpip1, Snrpb2, 5730416F02Rik, Imp3,
Il1r1, Sema6a, Suds3, Sirt6, Rbak, Bloc1s3, Kctd21, Mir675, Ndufb3, Cavin3, Crybb2, Senp8, Zfp9, Snord58b, Tgoln1, Mmab, Zc3h13, Plscr3, Zfp882, Ifih1, Tacc2, Rps20, Pdcd10, Zbtb14, Mvb12b,
Wac, St3gal6, Tmem18, Faxc, Itfg2, Gdap2, Gm6787, Kyat1, Prl3b1, Nsun2, Mir1931, Pi4kb, Nicn1, Neurl2, Uty, Zfp784, Snapc1, Vamp2, Lyrm2, Faap24, Sec61a2, Mrps7, Phgr1, C1rl, Zfp157,
Mrrf, Knl1, Phactr4, Bltp3a, Gtf2a1, Ndufaf1, Usp10, Lrrc63, Lpcat1, Kif1b, Mrps17, Mia2, Acyp2, Eeig1, Cubn, Zkscan5, Cbll1, Rassf8, Rabep1, Cldn22, Ccdc138, Med21, Fam3a, Ppil1, Letm2,
Emc1, Dcp2, Kifap3, Aldh9a1, 1110038F14Rik, Nol7, Tlr3, Gm12359, Minpp1, Rasl11b, Emd, Gm5535, Vps51, Ctr9, Runx2, Kat5, Rbfa, Hexa, Vma22, Rab34, Pawr, Taco1, Larp4b, Aimp1, Nedd8,
Tinagl1, Fads2, Trdmt1, Mir762, Flad1, Wdr44, Tnrc6b, E030044B06Rik, Sumo2, Phpt1, Mad2l2, Qrich1, Rtcb, Mrpl22, BC029722, Htra3, Carf, Armc8, Galnt11, Capn10, 4930430J02Rik, Qtrt2, Atp6v1h, Fut8, Mob3a,
Kptn, Ppp2r3c, Prdx1, Tnpo2, Rpl21, 4930539J05Rik, Tpgs1, 4930502E09Rik, ADSS, Castor1, BC027231, Zfp335, Mrpl11, Scfd1, Lca5, Tmem120a, Ndufa3, Alkbh3, Uba7, Mien1, Usp5, Zfp790, Ss18l2, Thap6, Kdm5c,
Otud7b, Pde6d, Urm1, Cnst, Tnfsf12, Tfb1m, Sfswap, Nfkbiz, Gosr1, Thg1l, Zfp142, Ptpn14, Cnpy2, Tmem52b, Nans, Txlna, S100pbp, Pmf1, Slc60a2-ps2, Paip2, Zfp704, Ccrl2, Pigw, Idh3g, Eif3c,
Trp53i13, Havcr2, Spata2, Ggnbp2, Reps1, Tyw3, Ppp1r37, Smyd3, Chmp5, Fbxl3, Slc35a4, Gosr2, Surf2, Topors, Tmem203, Slc25a53, Pi4ka, Dnajb4, 4930481A15Rik, Rad51, Gch1, Bltp2, Tec, 9330151L19Rik, H2ac8,
Foxred1, Psmb3, Ercc1, Ppp1r16b, Rcbtb1, Ubn1, Sec24a, Lxn, Ank, Retsat, Senp1, Zfp963, Rtn4ip1, Zfp13, Ripk2, Tsc1, Smc2os, Dnaja2, Dlat, Gm16062, Ndufb11, Slc35d1, Cfap96, Tefm, Ring1,
Mrpl49, Srsf7, Kpna3, Rps15a, Zfp64, Hspbp1, Birc3, Exosc8, Rev1, Snu13, Mkln1, Ralgps1, Tmem127, Mir99ahg, Pcid2, Nin, Grwd1, Slc35b1, Zfp652os, Smim11, Gm11240, Alg9, Ghdc, Rpe, Fancf,
Zfp113, Lrpprc, Uqcc1, Bola1, Tmem128, Pigp, Iba57, Gimap1, Ap5b1, Hgf, Creb3l2, Cript, H2bc15, Slc25a4, 1700120C14Rik, Mkx, Arf2, Gnb2, Cnot3, 4931440J10Rik, Rnaseh2b, Dmac2, Ttf2, Zfp868, Ythdc1,
Efnb2, Stap2, Qng1, Mgat5, Taok1, Cdkl2, Telo2, Cpeb2, 1600019K03Rik, B230319C09Rik, Avl9, Elp6, H2bc13, Pbdc1, Lrrc8c, Pigbos1, Psmg2, Stard5, Ppp1ca, Oacyl, Prpsap2, Zfp605, 4930452A19Rik, Maip1, Slf1,
4933405D12Rik, Fis1, Fbrsl1, Npat, Fip1l1, Suclg1, Tyw5, Elmod2, Plpp5, Rbm34, Pip4p1, Mex3b, Dusp11, Itpripl2, Commd1, Zfp558, Hsd3b7, Afg2b, Muc13, Stub1, Tmem161b, Grpel1, Pcgf6, Mocs3, Apool,
Cox4i1, Fxr1, Surf1, E230016M11Rik, Nup85, Rbm10, Nhej1, Prdm4, Hectd1, Ergic3, Mir677, Ercc6, 6230400D17Rik, Napa, Acvr2b, Cbx8, Ccnt1, Smarcd1, 4632428C04Rik, Ppp2r5e, Crim1, Anapc15, Ptrh2, Osgepl1, Commd10,
Chchd3, Cr1l, Frat1, Naga, Usf3, Bbs4, Selenot, Ppie, Sco2, Scd2, Oxld1, Gprc5c, Frrs1, Ap1g1, Slc16a6, Mat2a, Lamc1, Cts3, Cbr4, Ripk4, Dars2, Prpf38b, Tead4, Rps27rt, Bcas3os1,
Vps54, Pcyt2, Ptdss1, Accs, Slx4ip, Dnajc10, Yju2, Rps27l, Eif1ad, Rabl3, 2410003L11Rik, Pfas, D2hgdh, Aifm1, Gar1, 1700102P08Rik, Uxt, Smarcad1, Zfp954, Golm1, Rsrc2, Slfn8, F2r, Zfp946, Erlec1,
Dctn6, Terc, Tmem170b, BC003331, Frmd8, Yeats4, Xpo4, Gprasp3, Atp5mj, Krit1, 2210408F21Rik, Drg1, Rps9, Cep20, Mettl18, Psmb2, Mpst, Prpf18, Usp38, Fbxw4, Mbnl3, Prkaa1, Cdc37, Eef1akmt2, Kdm4b,
Gak, Bscl2, Tmem68, Six5, Nsun6, Arv1, Ttc33, Raly, Hdhd2, Cnot12, Rbl1, Mkks, Fam169b, Scamp2, Ccdc18, Dazap2, Dpm2, Zfp60, Rwdd2b, 4933406C10Rik, Tial1, Cnbd2, Rpn2, Zfp317, Nudt12,
Nr1h4, Gm10033, Ehhadh, Ccr5, Smim30, Pdp2, Mrpl24, Nhlrc2, F420014N23Rik, Oxsm, Ift46, Specc1, Cbr1, Ascc2, Gcn1, Far1, Arfgap2, Hibch, Rom1, RAB1, Cwc22, Prr14, Apold1, Atp1b1, Ggcx,
E130304I02Rik, Ceacam14, Rpain, Prmt2, Brk1, Rad23b, Idi1, Xpo6, Zfp58, Oga, Krtcap2, Dnajc2, Asns, Cdkal1, 1700101I11Rik, Kansl2, Hcfc2, St6galnac4, Tmem258, Errfi1, Snhg17, Sec61a1, Snapin, Cep41, Arcn1,
Exosc6, Fam133b, Trim12c, Rnls, Erv3, Gm5122, Smarcb1, Hscb, Hif1an, Nipbl, Cetn3, Edc3, Zfp948, Mlst8, Epm2a, Ssu72, Snx15, Hsd17b2, BC096441, Zdhhc7, Smim8, Zfp110, 3110040N11Rik, Olr1, Ipo7,
Spr, Zfp760, Pigk, Tmem125, Ranbp6, Tmem232, Ddx60, Trmo, Cpne1, Fahd1, Mier1, Sec24d, Gtf2h4, Mir5100, Vps52, Papola, Hmg20a, Cuta, Cep76, Slc43a3, Churc1, Cox16, 9430083A17Rik, Gcnt3, Pank2,
2310010J17Rik, Antxr1, Nop10, 0610039K10Rik, Hopx, Creb5, Tmem43, Ctc1, Spag1, AU040320, Atf7ip, Hdgfl2, Syce2, Galc, Anks1, Parp10, Zdhhc20, Zbtb43, BC021785, Platr22
